Organism: Saccharomyces cerevisiae S288C
Source: Gene Ontology annotations
Aspect: cellular component
Further genes annotated only to more specific terms: 506
Evidence codes: HDA high-throughput direct assay; IBA biological aspect of ancestor; IDA direct assay; IEA electronic annotation

Genes annotated directly (278):
- AFB1: located in, HDA PMID:26928762
- AGA1 (Aga1p): located in, HDA PMID:26928762
- AKL1: located in, HDA PMID:26928762
- ALR1: located in, HDA PMID:26928762
- ALR2: located in, HDA PMID:26928762
- AMF1: located in, HDA PMID:26928762
- AQR1: located in, HDA PMID:26928762
- AQY3: located in, HDA PMID:26928762
- ARN1: located in, HDA PMID:26928762
- ASP3-4 (asparaginase ASP3-4): located in, HDA PMID:26928762
- ATG18: located in, HDA PMID:26928762
- ATH1: located in, IDA PMID:19703229
- ATO3: located in, HDA PMID:26928762
- ATR1: located in, HDA PMID:26928762
- ATR2 (Atr2p): located in, HDA PMID:26928762
- AUS1: located in, HDA PMID:26928762
- AZR1: located in, HDA PMID:26928762
- BAR1: located in, HDA PMID:26928762
- BDF2: located in, HDA PMID:26928762
- BIT61: located in, HDA PMID:26928762
- BOR1: located in, HDA PMID:26928762
- BRE4: located in, HDA PMID:26928762
- BRR6: located in, HDA PMID:26928762
- CCT4 (chaperonin-containing T-complex subunit CCT4): is active in, IDA PMID:26101841
- CCW12: located in, HDA PMID:26928762
- CCW14: located in, HDA PMID:26928762
- CDC42: located in, HDA PMID:26928762
- CHO2: located in, HDA PMID:26928762
- CHS1: located in, HDA PMID:26928762
- CIS3: located in, HDA PMID:26928762
- CPP3: is active in, IDA PMID:37239347 | located in, HDA PMID:26928762
- CRH1: located in, HDA PMID:26928762
- CRP1: is active in, IDA (existence overlaps cellular response to nitrogen starvation) PMID:38832010
- CSS1: located in, HDA PMID:26928762
- CSS3: located in, HDA PMID:26928762
- DAL5: located in, HDA PMID:26928762
- DAN1 (Dan1p): located in, HDA PMID:26928762
- DAN4: located in, HDA PMID:26928762
- DFP3: located in, HDA PMID:26928762
- DIA3 (putative acid phosphatase DIA3): located in, HDA PMID:26928762
- DIE2: located in, HDA PMID:26928762
- DIP5: located in, HDA PMID:26928762
- DJP1: located in, HDA PMID:26928762
- DNF1: located in, HDA PMID:26928762
- DNF2: located in, HDA PMID:26928762
- DPM1: located in, HDA PMID:26928762
- DTR1: located in, HDA PMID:26928762
- DUR3: located in, HDA PMID:26928762
- EFR3: located in, HDA PMID:26928762
- EIS1: located in, HDA PMID:26928762
- EMP65: located in, HDA PMID:26928762
- ENA1: located in, HDA PMID:26928762
- ENA5: located in, HDA PMID:26928762
- ENB1: located in, HDA PMID:26928762
- END3: located in, HDA PMID:26928762
- ERV14: located in, HDA PMID:26928762
- ESBP6 (Esbp6p): located in, HDA PMID:26928762
- FAR3: located in, HDA PMID:26928762
- FAT1: located in, HDA PMID:26928762
- FAT3: located in, HDA PMID:26928762
- FCY2: located in, HDA PMID:26928762
- FCY22: located in, HDA PMID:26928762
- FEN2: located in, HDA PMID:26928762
- FET4: located in, HDA PMID:26928762
- FEX1 (fluoride transporter): located in, HDA PMID:26928762
- FEX2: located in, HDA PMID:26928762
- FHN1: located in, HDA PMID:26928762
- FIG2: located in, HDA PMID:26928762
- FIT1: located in, HDA PMID:26928762
- FIT2: located in, HDA PMID:26928762
- FIT3 (Fit3p): located in, HDA PMID:26928762
- FKS1: located in, HDA PMID:26928762
- FLO1: located in, HDA PMID:26928762
- FLO10: located in, HDA PMID:26928762
- FLO5: located in, HDA PMID:26928762
- FLR1: located in, HDA PMID:26928762
- FMP45: located in, HDA PMID:26928762
- FPS1 (Fps1p): located in, HDA PMID:26928762
- FUI1: located in, HDA PMID:26928762
- FUR4: located in, HDA PMID:26928762
- GAL2: located in, HDA PMID:26928762
- GEX1 (glutathione exchanger): located in, HDA PMID:26928762
- GEX2: located in, HDA PMID:26928762
- GIS4: located in, HDA PMID:26928762
- GIT1: located in, HDA PMID:26928762
- GNP1: located in, HDA PMID:26928762
- GPC1: located in, HDA PMID:26928762
- GSC2: located in, HDA PMID:26928762
- GSR1: located in, HDA (existence overlaps mitotic G1 phase) PMID:38452761; HDA (part of cellular bud; existence overlaps mitotic metaphase) PMID:38452761
- GTA1: located in, HDA PMID:26928762
- GTT1: located in, HDA PMID:26928762
- HIP1: located in, HDA PMID:26928762
- HNM1: located in, HDA PMID:26928762
- HOL1: is active in, HDA PMID:26928762 | located in, HDA PMID:26928762
- HOR7: located in, HDA PMID:26928762
- HPF1: located in, HDA PMID:26928762
- HXT1: located in, HDA PMID:26928762
- HXT10: located in, HDA PMID:26928762
- HXT11: located in, HDA PMID:26928762
- HXT14: located in, HDA PMID:26928762
- HXT15: located in, HDA PMID:26928762
- HXT16: located in, HDA PMID:26928762
- HXT17 (hexose transporter HXT17): located in, HDA PMID:26928762
- HXT2: located in, HDA PMID:26928762
- HXT3: located in, HDA PMID:26928762
- HXT4: located in, HDA PMID:26928762
- HXT5: located in, HDA PMID:26928762
- HXT6: located in, HDA PMID:26928762
- HXT7: located in, HDA PMID:26928762
- HXT8: located in, HDA PMID:26928762
- HXT9: located in, HDA PMID:26928762
- IFM1: located in, HDA PMID:26928762
- INA1: located in, HDA PMID:26928762
- IRC8: located in, HDA PMID:26928762
- ISC1: is active in, IBA | located in, HDA PMID:26928762
- IST2 (Ist2p): located in, HDA PMID:26928762
- ITR1: located in, HDA PMID:26928762
- ITR2: located in, HDA PMID:26928762
- JEN1: located in, HDA PMID:26928762
- LCB4: located in, HDA PMID:26928762
- LDO45: located in, HDA PMID:26928762
- LSP1: located in, HDA PMID:26928762
- LYS9: located in, HDA PMID:26928762
- MAL31: located in, HDA PMID:26928762
- MCH4: located in, HDA PMID:26928762
- MDM1: located in, HDA PMID:26928762
- MET5: located in, HDA PMID:26928762
- MIY2: located in, HDA PMID:26928762
- MIY3: located in, HDA PMID:26928762
- MMP1 (S-methylmethionine permease MMP1): located in, HDA PMID:26928762
- MNT2: located in, HDA PMID:26928762
- MPH2: located in, HDA PMID:26928762
- MPH3: located in, HDA PMID:26928762
- MSB3: located in, HDA PMID:26928762
- MUP1: located in, HDA PMID:26928762
- MYO3: located in, HDA PMID:26928762
- MYO5 (myosin 5): located in, HDA PMID:26928762
- NAG1: located in, HDA PMID:26928762
- NCE102: located in, HDA PMID:26928762
- NFG1: located in, HDA PMID:26928762
- NVJ2: located in, HDA PMID:26928762
- OPI3: located in, HDA PMID:26928762
- OSH2 (oxysterol-binding protein related protein OSH2): located in, HDA PMID:26928762
- PDR10: located in, HDA PMID:26928762
- PDR11: located in, HDA PMID:26928762
- PDR12 (ATP-binding cassette multidrug transporter PDR12): located in, HDA PMID:26928762
- PDR15: located in, HDA PMID:26928762
- PDR16: located in, IDA PMID:12869188; IEA
- PDR17: located in, IDA PMID:12869188; IEA
- PDR5: located in, HDA PMID:26928762
- PEX30: located in, HDA PMID:26928762
- PEX31: located in, HDA PMID:26928762
- PFA5: located in, HDA PMID:26928762
- PHO11 (acid phosphatase PHO11): located in, HDA PMID:26928762
- PHO5: located in, HDA PMID:26928762
- PHO87: located in, HDA PMID:26928762
- PHO90: located in, HDA PMID:26928762
- PIL1: located in, HDA PMID:26928762
- PLB1: located in, HDA PMID:26928762
- PLB2 (lysophospholipase): located in, HDA PMID:26928762
- PMA2 (H(+)-exporting P2-type ATPase PMA2): located in, HDA PMID:26928762
- PMP2: located in, HDA PMID:26928762
- PMP3: located in, HDA PMID:26928762
- PNS1: located in, HDA PMID:26928762
- POM152: located in, HDA PMID:26928762
- PRY3: located in, HDA PMID:26928762
- PST1: located in, HDA PMID:26928762
- PTR2: located in, HDA PMID:26928762
- PUN1: located in, HDA PMID:26928762
- QDR1: located in, HDA PMID:26928762
- QDR2: located in, HDA PMID:26928762
- QDR3: located in, HDA PMID:26928762
- RAS1: located in, HDA PMID:26928762
- RAS2: located in, HDA PMID:26928762
- RCH1: located in, HDA PMID:26928762
- RGI1: located in, IDA PMID:20567505
- RGT2: located in, HDA PMID:26928762
- RHO1: located in, HDA PMID:26928762
- RHO2: located in, HDA PMID:26928762
- RHO4: located in, HDA PMID:26928762
- ROM1: is active in, IBA
- ROM2: is active in, IBA | located in, HDA PMID:26928762
- RSB1: located in, IDA PMID:24146988
- RSN1: located in, HDA PMID:26928762
- RSR1: located in, HDA PMID:26928762
- RTK1: located in, IDA PMID:23785265
- RTN1: located in, HDA PMID:26928762
- RTN2: located in, HDA PMID:26928762
- RTT107: located in, HDA PMID:26928762
- SAG1: located in, HDA PMID:26928762
- SAY1: located in, HDA PMID:26928762
- SCW10: located in, HDA PMID:26928762
- SCW11: located in, HDA PMID:26928762
- SEC1: located in, HDA PMID:26928762
- SEC13: located in, HDA PMID:26928762
- SEC5: located in, HDA PMID:26928762
- SEC66: located in, HDA PMID:26928762
- SED1: located in, HDA PMID:26928762
- SEG1 (Seg1p): located in, HDA PMID:26928762
- SEG2 (Seg2p): located in, HDA PMID:26928762
- SEO1: located in, HDA PMID:26928762
- SEY1: located in, HDA PMID:26928762
- SFB3: located in, HDA PMID:26928762
- SFH5: located in, IDA PMID:12869188; HDA PMID:26928762
- SFK1 (Sfk1p): located in, HDA PMID:26928762
- SHO1: located in, HDA PMID:26928762
- SKG6: located in, IDA PMID:16314687; IEA
- SLM2: located in, HDA PMID:26928762
- SLN1: located in, HDA PMID:26928762
- SLP1: located in, HDA PMID:26928762
- SNC1: located in, HDA PMID:26928762
- SNC2: located in, HDA PMID:26928762
- SNF3: located in, HDA PMID:26928762
- SNG1: located in, HDA PMID:26928762
- SNQ2: located in, HDA PMID:26928762
- SOA1: located in, HDA PMID:26928762
- SPI1: located in, HDA PMID:26928762
- SRF1: located in, HDA PMID:26928762
- SRL1: located in, HDA PMID:26928762
- SSO1: located in, HDA PMID:26928762
- SSO2: located in, HDA PMID:26928762
- SSU1 (Ssu1p): located in, HDA PMID:26928762
- STE18: located in, HDA PMID:26928762
- STL1: located in, HDA PMID:26928762
- SUC2: located in, HDA PMID:26928762
- SUR7: located in, HDA PMID:26928762
- SVL3: located in, HDA PMID:26928762
- SVS1: located in, HDA PMID:26928762
- TAT1: located in, HDA PMID:26928762
- TCB1: located in, HDA PMID:26928762
- TCB2: located in, HDA PMID:26928762
- TDA6: located in, HDA PMID:26928762
- THI7 (thiamine transporter THI7): located in, HDA PMID:26928762
- THI72: located in, HDA PMID:26928762
- THI73: located in, HDA PMID:26928762
- TIP1: located in, HDA PMID:26928762
- TIR1: located in, HDA PMID:26928762
- TIR2: located in, HDA PMID:26928762
- TIR3: located in, HDA PMID:26928762
- TIR4 (Tir4p): located in, HDA PMID:26928762
- TNA1: located in, HDA PMID:26928762
- TOK1: located in, HDA PMID:26928762
- TOS1 (Tos1p): located in, HDA PMID:26928762
- TOS7: located in, HDA PMID:26928762
- TPO1: located in, HDA PMID:26928762
- TPO2: located in, HDA PMID:26928762
- TPO3: located in, HDA PMID:26928762
- TPO4: located in, HDA PMID:26928762
- TRK1: located in, HDA PMID:26928762
- TRK2: located in, HDA PMID:26928762
- TUS1: is active in, IBA
- VEL1 (Vel1p): located in, HDA PMID:26928762
- VHT1 (Vht1p): located in, HDA PMID:26928762
- VMA11: located in, HDA PMID:26928762
- VTC4: located in, HDA PMID:26928762
- WHI2: located in, HDA PMID:26928762
- YCK1: located in, HDA PMID:26928762
- YCK2: located in, HDA PMID:26928762
- YCL048W-A: located in, HDA PMID:26928762
- YCP4: located in, HDA PMID:26928762
- YCT1: located in, HDA PMID:26928762
- YDL012C: located in, HDA PMID:26928762
- YEH2: located in, HDA PMID:26928762
- YFL051C: located in, HDA PMID:26928762
- YGR026W: located in, HDA PMID:26928762
- YHK8 (Yhk8p): located in, HDA PMID:26928762
- YHL026C (uncharacterized protein): located in, HDA PMID:26928762
- YJU3: located in, HDA PMID:26928762
- YLR326W: located in, HDA PMID:26928762
- YNL194C: located in, HDA PMID:26928762
- YOL075C (uncharacterized protein): located in, HDA PMID:26928762
- YOP1 (Yop1p): located in, HDA PMID:26928762
- YOR1: located in, HDA PMID:26928762
- YPL199C: located in, HDA PMID:26928762
- YPR071W: located in, HDA PMID:26928762
- YSP2: located in, HDA PMID:26928762
- ZPS1: located in, HDA PMID:26928762
- ZRT1: located in, HDA PMID:26928762

Genes annotated directly: located in, IEA (14):
ABP1 AXL2 BEM2 BEM3 KIN1 KIN2 MID2 MTL1 OPY2 RGD1 RGD3 SEC8 WSC2 WSC3

GO term: cell periphery
The broad region around and including the plasma membrane of a cell, encompassing the cell cortex (inside the cell), the plasma membrane, and any external encapsulating structures.
Identifier: GO:0071944
Parent terms: is a cellular anatomical structure
Child terms with annotated genes: plasma membrane (581); cell cortex (198)
